# Hyperphosphatasia With Mental Retardation

Organism: Homo sapiens
Source: Enrichr library GeDiPNet 2023
Set type: genes associated with a disease
Resource: http://gedipnet.bicnirrh.res.in/

Genes (9):
PIGO, PYURF, PGAP3, PIGW, PIGV, PIGG, PGAP2, PIGY, PIGL
